Organism: Mus musculus
Source: miEAA, miRPathDB GO Biological process mature

microRNAs (5):
mmu-miR-471-3p, mmu-miR-1983, mmu-miR-3097-5p, mmu-miR-1b-3p, mmu-miR-412-3p

microRNA set: synaptic transmission glycinergic
